Curated gene-disease associations, Comparative Toxicogenomics Database
Organism: Homo sapiens
Each line gives the genes, then the name.

TSHB (OMIM 275100) -> HYPOTHYROIDISM, CONGENITAL, NONGOITROUS, 4
THRA (OMIM 614450) -> HYPOTHYROIDISM, CONGENITAL, NONGOITROUS, 6
EBF3 (OMIM 617330) -> HYPOTONIA, ATAXIA, AND DELAYED DEVELOPMENT SYNDROME
CCDC174 (OMIM 616816) -> HYPOTONIA, INFANTILE, WITH PSYCHOMOTOR RETARDATION
NALCN (OMIM 615419) -> HYPOTONIA, INFANTILE, WITH PSYCHOMOTOR RETARDATION AND CHARACTERISTIC FACIES 1
UNC80 (OMIM 616801) -> HYPOTONIA, INFANTILE, WITH PSYCHOMOTOR RETARDATION AND CHARACTERISTIC FACIES 2
TBCK (OMIM 616900) -> HYPOTONIA, INFANTILE, WITH PSYCHOMOTOR RETARDATION AND CHARACTERISTIC FACIES 3
CDSN (OMIM 146520) -> HYPOTRICHOSIS 2
SOX18 (OMIM 137940) -> HYPOTRICHOSIS-LYMPHEDEMA-TELANGIECTASIA-RENAL DEFECT SYNDROME
ARG1 (PMID 21239484); EIF2AK4 (PMID 21239484); SHOC2 (PMID 19684605) -> Hair Diseases
NOTCH2 (PMID 21378985, 21378989) -> Hajdu-Cheney Syndrome
SELENBP1 (PMID 29255262) -> Halitosis
HOMER1 (PMID 24126708); HTR2A (PMID 29748632) -> Hallucinations
CYP1A1 (PMID 21998131); FLCN (PMID 12204536, 27072130) -> Hamartoma
FGFR2 (PMID 9002682); PTEN (PMID 10353779, 10400993, 11496368, 11685670, 11748304) -> Hamartoma Syndrome, Multiple
HOXA13 (PMID 24239177, 9020844) -> Hand foot uterus syndrome
ABCA12 (OMIM 242500) -> Harlequin type ichthyosis
SLC6A19 (OMIM 234500) -> Hartnup Disease
HPD (OMIM 140350) -> Hawkinsinuria
TP63 (PMID 19239083, 19676059) -> Hay-Wells syndrome
ABCA1 (PMID 10431236, 11476965) -> Hdl Deficiency, Type 2
EYA1 (PMID 10471511) -> Hearing Loss, Conductive
MTHFR (PMID 16275406) -> Hearing Loss, Sudden
BMP10 (PMID 31712309); MYH6 (PMID 31078745) -> Heart Failure, Systolic
PLAU (PMID 9403446) -> Heart Rupture, Post-Infarction
CITED2 (PMID 16287139); PCSK5 (PMID 18519639) -> Heart Septal Defects
MYH6 (PMID 15735645); PQBP1 (PMID 16740914) -> Heart Septal Defects, Atrial
LMNA (OMIM 610140) -> Heart-hand syndrome, Slovenian type
TRPV1 (PMID 19566590) -> Heartburn
HSPA1A (PMID 16627676) -> Heat Stress Disorders
KDM3B (PMID 21262293) -> Heavy Metal Poisoning
MYH8 (OMIM 158300) -> Hecht syndrome
HBA1 (PMID 2833478); HBA2 (OMIM 140700); HBB (PMID 5420592, 8704193) -> Heinz Body Anemias
HIF1A (PMID 15341671); NDRG1 (PMID 15341671) -> Hemangioblastoma
IFNA2 (PMID 15982392) -> Hemangioendothelioma, Epithelioid
CCM2 (PMID 18154020); KRIT1 (OMIM 116860); PDCD10 (OMIM 116860) -> Hemangioma, Cavernous, Central Nervous System
ANTXR1 (OMIM 602089); FLT4 (OMIM 602089); KDR (OMIM 602089) -> Hemangioma, capillary infantile
S100B (PMID 19027832) -> Hematoma
PLAT (PMID 10914357, 12227717) -> Hematoma, Epidural, Spinal
PLAT (PMID 1899364) -> Hematoma, Subdural
